# Atg10

Organism: Mus musculus
Source: miEAA, miRTarBase mature

microRNAs (14):
mmu-miR-129-5p, mmu-miR-329-3p, mmu-miR-362-3p, mmu-miR-466f-3p, mmu-miR-466i-3p, mmu-miR-466m-3p, mmu-miR-466o-3p, mmu-miR-466q, mmu-miR-467f, mmu-miR-669c-3p, mmu-miR-6951-3p, mmu-miR-7013-3p, mmu-miR-7078-3p, mmu-miR-7116-3p
